Organism: Homo sapiens
Source: Harmonizome dataset DisGeNET Gene-Disease Associations
Set type: disease
Association: gene-disease associations curated from genetic association studies
Measurement: genetic association by data aggregation from genome-wide association and other genetic association studies

Genes (132):
CDKN2A, CAPS, IPO7, RAC2, DCX, KDR, CD44, ABCC8, RBL2, PDGFRB, CLDN5, SOX11, FCGR1A, DRD1, VEGFA, PTEN, EPHB2, MGMT, ZFTA, AKR1A1, CHI3L1, TNC, STAT3, SHC3, SOX9,
PSCA, KRT75, MIB1, GLS2, SLC6A8, PDGFRA, EGFR, L1CAM, EZHIP, NOTCH1, SPINK1, BEX1, MET, SMARCB1, FGFR1, HOXA9, LAMA2, CBY1, MME, ETFA, RELA, SOX10, GH1, TP53INP1, MKI67,
TUBB3, EPB41L3, NF2, TSPAN4, PROM1, TET2, FGFR3, OTX2, PAX5, IL6, SIK1, KIT, NFIC, ARMC9, PIK3CB, IDH1, MAMLD1, LOC102724428, RRM1, STMN1, SHH, HOXB13, TTR, ESX1, EPO,
PIK3CA, MYCN, CALR, CD274, SST, MXD4, CFAP276, S100B, FOXJ1, TP53, PLG, PIK3CD, GADL1, S100A2, NUCLEOLIN, STC1, SMN1, DAPK1, EZH2, TDG, GFAP, NES, HES4, AZIN2, SNCA,
APC, MAP2, MDM2, S100A6, ZEB1, CD151, CCND1, DRD2, CDK6, SOX4, YAP1, S100A1, GNAO1, NHERF1, HTR1B, TWIST1, SYP, JAG1, JAG2, CALCR, ABCB1, ERCC1, CASP8, ATRX, CDKN2B,
ASAH1, RASSF1, MUC1, S100A4, PIK3CG, SMN2, CXCL8

Set: Adult Ependymoma
Link: https://www.disgenet.org/browser/0/1/0/C0278874
